Disease: hypogonadotropic hypogonadism 3 with or without anosmia
Species: Xenopus tropicalis
Database: Alliance of Genome Resources disease annotations
Description: A hypogonadotropic hypogonadism that has material basis in heterozygous mutation in the PROKR2 gene on chromosome 20p12, sometimes in association with mutation in another gene.
Identifier: DOID:0090092
Synonyms: HH3; PROKR2-RELATED CONDITION; PROKR2-RELATED DISORDERS
Parent terms: is a autosomal dominant disease; is a Kallmann syndrome
Evidence codes: IEA electronic annotation

Associated genes (1):
- prokr1 (prokineticin receptor 1): implicated via orthology, IEA based on PROKR2 (Hsa)
